Organism: Homo sapiens
Source: ChEA3 tissue library, lung
Content: genes co-expressed with the factor in samples of this tissue

Co-expressed genes (300):
PTPN2P2 RP11-457P14.6 OR2W1 KB-1247B1.1 RP11-420L9.2 OR5T1 PRAMEF5 CTD-2299I21.1 CABS1 RP11-759A9.2 RP4-630J13.1 CYCSP40 AC006499.1 RP11-23B7.4 SALL4P6 RP11-554L12.3 CH17-13I23.1 MYL12BP3 C2orf69P3 GOLGA6C CYLC1 RBMY1HP CTB-1I21.2 XXBAC-BPG637J10.3 RP11-420C9.1
CTD-2335O3.2 RP11-10E6.1 IFNA10 ADH5P2 AC005539.2 GS1-54N10.1 VN1R69P OR4P4 RP11-44N17.2 RBMY2BP OR52S1P RPL7P40 OR10C1 KRT126P NF1P4 MTCO2P9 IFNA4 VN1R5 HNRNPA1P31 FSHB GRK7 OR2J2 FSCB RP11-539D10.2 OSBPL9P1
RP11-471N19.1 RP11-517A5.6 POTEA RAC1P6 RP11-68D16.2 CTAGE13P NUP58P1 OR10V1 TXNDC8 ZNF402P FAM47A RP5-1193P9.2 CTC-463N11.1 PDLIM1P1 CDCP2 AFG3L2P1 PPBPP1 AL356806.3 HMGB3P15 RP4-730K3.3 LIPI RP5-905H7.6 AC020915.2 OR4S2 WBP1LP10
ZNF479 CLEC18B RP11-578F21.13 AF254982.2 OR4E2 OR5AP2 GAPDHP48 ALLC DUX4L7 BX072566.1 RP11-188P8.3 RP11-483E23.9 CTC-394G3.1 RP11-613F22.7 OR4A15 TBATA OR52P2P RP11-232A1.2 RP13-492C18.1 DDX6P1 KRTAP3-4P RPL5P19 OR9G9 R3HDM2P1 DCANP1
EI24P3 KRTAP15-1 OR6K2 MEPE MTND5P34 OR6C65 MTND5P3 CIDEA RP11-341D18.2 MBL2 MTCO1P14 AP000654.5 MOXD2P DLEU7 RFC5P1 MTCO2P33 AC062022.1 RP11-380D15.2 VN1R21P RP4-566D2.1 RP11-757O6.4 TAB3P1 GRXCR1 OR52E7P OR51F3P
OR51S1 TTC39DP RP11-866E20.1 OR5M13P TMPRSS11GP AC093166.4 PRELID3BP5 RP11-115M14.1 RP11-719K4.7 RP5-935K16.2 PSKH2 THAP12P3 CLEC18C RP11-500M10.1 RPSAP71 CA7 RP11-953B20.2 MGAT4D OR10A6 ACTR3BP2 KATNBL1P2 OR4F5 CDY7P RP11-345K9.3 OR1P1
VN1R13P LDHC HTR4 OR5T2 OR8I2 TRIM64 IFNA7 ZNF804B FNTAP2 RP11-632K20.2 RP11-307E17.9 RP11-97C18.1 LTV1P1 OR10T1P TOPORSLP SLC10A5P1 ERICH6B OR9A2 THAP12P2 PDLIM1P4 AGGF1P9 RP11-684B2.3 AC103563.4 RP11-180P8.5 RP11-510M2.4
CARD18 RCBTB2P1 AC009541.1 OLIG3 OR2H1 RP11-756P10.7 CCDC175 OR4M2 AE000661.36 ADGRF5P2 GPS2P2 CPA1 ACSBG2 RAD17P2 DMRTC2 MTND1P26 REG3A RP11-521F1.1 RP11-448K10.1 RP11-626I20.1 OR4F6 TCEAL4P1 SMR3A RP11-163O19.3 RP11-431K24.2
MTND4P22 RP11-561G1.3 RP11-101E19.7 RP11-119J18.1 GS1-531I17.2 ANO7L1 RP11-486M3.2 ZSWIM2 FAM197Y1P USP9YP27 TCHHL1 BOD1P2 OR7E83P RP11-19N8.2 MTND5P6 RP11-384B12.2 FABP5P13 CTD-2057J6.2 RSL24D1P4 RP11-342F21.1 OR10S1 RP11-420H19.2 SLC25A36P1 GABRR3 SULT1C3
IFNWP4 RP11-388G3.1 RBPMS2 RP11-104C4.6 PRAMEF35P AC134915.1 DDX43P1 MTCO2P3 RP1-305B16.3 RP11-33I11.3 OR7H1P AC009091.1 LRRC30 YBX1P9 OR5BP1P KRTAP20-1 OR10AG1 OR2A12 TSPY10 OR4C3 RP11-95I19.2 DSPP RP11-204E4.4 MTCYBP14 WDR64
KRTAP19-7 RAD23BP2 OR10R2 CPNE9 SPATA31F2P RP1-139G21.4 RP3-382I10.3 RP11-296O14.2 RP11-213G2.5 SLC8A3 RPL7AP56 UPF3AP2 MTND2P15 RP11-293G6__B.8 OFD1P8Y FREM3 GPC5 SCML2P2 RP11-1360M22.2 CXXC4 HMGB3P21 NANOGP9 POM121L4P RXFP2 TRIM51EP
HCG4P8 OR5V1 OR5K4 RP11-528A10.2 ENKUR AL121578.5 RP11-128B16.5 CNTNAP5 PRAMEF4 RP11-174C7.3 NRBF2P2 U82671.8 NLRP13 PRORY RP11-144H23.2 RAC1P1 MAPK6P2 WFDC9 ETFRF1 POTEB3 RP11-1217F2.22 AKR1B10P2 MSANTD3-TMEFF1 DUX4L52 CTB-31N19.4

Transcription factor: CPXCR1 (CPX chromosome region candidate 1)
